Set: absent solitary pulmonary neuroendocrine cells
Species: Mus musculus (genes given as human orthologs)
Database: Harmonizome dataset MPO Gene-Phenotype Associations
Description: absence of the specialized non-ciliated, round- to oval-shaped epithelial cells found as solitary cells in the nasal respiratory epithelium and the mucosa of the larynx, trachea and bronchi up to the terminal bronchioles; PNECs are the first cell type to differentiate during early fetal lung development, produce amine (e.g. serotonin, 5-HT) and peptides (e.g. bombesin, calcitonin) with growth factor-like properties, and appear to be involved in processes ranging from lung development and respiratory physiology to repair, disease and carcinogenesis (Mammalian Phenotype Ontology, MP_0010917)
Link: http://www.informatics.jax.org/searches/Phat.cgi?id=MP:0010917
Set type: phenotype
Association: gene-phenotype associations from phenotyping studies of knockout mice
Measurement: association by various assays depending on phenotype

Genes (1):
- ASCL1 (achaete-scute family bHLH transcription factor 1)
